CUL9
Homo sapiens, Harmonizome dataset Pathway Commons Protein-Protein Interactions

cullin 9.  (NCBI Entrez Gene Database, 23113)

Link: http://www.ncbi.nlm.nih.gov/gene/23113
Set type: interacting protein
Association: protein-protein associations from low-throughput or high-throughput protein-protein interaction data
Measurement: association by data aggregation

Genes (315):
NUP88, CCT2, KRT78, RUVBL2, DSG1, ANAPC1, EEF1G, PDXK, ALB, C1QBP, SKP1, HSPA5, ENO1, TUBA4A, SHMT1, TFG, BAG2, HNRNPM, DDX1, GMPS, SF3B2, STK4, CDKN2A, EEF1D, IQSEC1,
KCNH2, XRCC5, KRT24, TRAP1, SNRPB, KRT71, PCNA, FLG, DNAJA2, PCMT1, TP53, FLNC, KRT77, PRPF8, HSPA6, RPL11, HSPB1, SOX2, KRT5, HADHB, PPP1CC, CCT3, RBM39, KRT2, YBX3,
RPL12, KRT10, FAM91A1, HSPD1, FYCO1, RPS14, STK3, SRRM2, RPL22, CLTC, MAP1LC3B, PKM, PRDX3, KYAT3, TAF15, HSPA7, LRRC47, SLC25A13, NFKB1, SLC16A1, EEF1A1, SEC24C, SNRPC, DDX41, CARM1,
NEDD8, FBXW8, RPLP0, USP28, MMP2, DDX17, CORO1C, SNRPE, TSPYL4, ELAVL1, ATG7, RPLP1, BUB3, FOXK2, PDCD6, HNRNPR, SMG7, PDIA6, BAG4, HNRNPA2B1, SLC25A6, HSPA9, TXN, CLTCL1, DYNC1LI1,
PHGDH, HSPA8, HSPA4, CAPZB, COLGALT1, MAP1A, PEF1, SRC, KRT14, TTN, KLHL12, SRSF7, KRT13, SNRPD3, PRDX1, UBE2G2, TRAF1, DDX5, ATG4B, HNRNPU, RPL21, PTBP1, HNRNPDL, EEF1A2, IGF2BP1,
RCBTB1, GLO1, SAMHD1, EEF1B2, TSPAN10, ACTA2, DHX9, HNRNPA3, PPIA, UBE2E2, LARP1, CCDC8, FLG2, PHB1, XPNPEP3, HSP90AB2P, CPAP, UBA52, HSPA4L, HNRNPH1, DNAJC10, TIAL1, PDHB, CSTA, PPP2R1A,
TUFM, KRT1, SQSTM1, HNRNPC, DAZAP1, PLXNB3, SSBP1, KRT16, HNRNPH2, JUP, RPS8, PAICS, CCT5, FLNB, HNRNPA0, HNRNPA1, PPM1G, USP7, TUBB1, YWHAZ, HSPA1L, ALDH1B1, CCT8, HERC2, YAE1,
ATG3, TIA1, RPL8, SNRPD1, HNRNPUL1, XRCC6, TRA2A, SPTAN1, TCP1, RPL5, SAFB, TDRD12, SRSF1, LUC7L2, RBMXL2, ILF3, RPS20, TUBA1C, HSPH1, HNRNPCL1, SSB, TNRC6B, MCM3, SLC25A5, RPLP2,
PHB2, SPTBN1, RTCB, BAG6, GPI, SF3B3, KRT75, IARS1, RPL23A, HNRNPF, HNRNPL, DDX3X, RBMX, PLOD3, SIRT7, TRIM28, MAP1B, DOK1, HUWE1, HNRNPAB, TUBB2A, EWSR1, PLEC, ATP5F1B, HNRNPK,
TRIM21, RBX1, PABPC4, ILF2, DAP3, COPS4, TUBB3, NUCLEOLIN, SEC23A, KRT9, CAD, LGALS3BP, PABPC1, SYNCRIP, SAFB2, TIMM50, YWHAQ, UBC, GSTP1, HNRNPH3, CTPS1, FOXK1, VIM, RABGAP1, ACTBL2,
PFN1, NUDT21, AIFM1, NUP210, DYNC1H1, RPTN, CUL7, DLAT, GAPDH, RASSF5, PRKDC, MDM2, DGAT2L7P, HNRNPD, FASN, PRDX2, GRB2, TUBB, SMG5, ACTB, GGH, MATR3, ZNF326, PYCR3, KRT76,
NUDT16L1, TMEM160, YWHAG, RPS4X, MIF, OLA1, MAP1S, RPL38, TP53BP1, UBE2L3, FUS, PRKCI, RPL4, ZNF207, CCT4, HADHA, TGM3, HSPA1B, TUBB4B, U2AF2, RPS3, NUDT1, AMPD1, AHCY, HSD17B10,
DSP, SERBP1, ATP5F1A, NPM1, SFPQ, YBX1, EEF2, CCT7, CCT6A, HSP90AB1, GFAP, H1-2, WDR48, RANBP2, AHSA1
